Organism: Rattus norvegicus
Source: Rat Genome Database disease ontology annotations
Evidence codes: ISO sequence orthology

Genes annotated directly (1):
- Pck1: ISO from CTD

Further genes annotated to more specific terms (1):
Pck2

Disease: Phosphoenolpyruvate Carboxykinase Deficiency
Identifier: DOID:9003263
Synonyms: PHOSPHOENOLPYRUVATE CARBOXYKINASE (GTP) DEFICIENCY; Phosphoenolpyruvate carboxykinase-1 (PCK1) deficiency; Phosphoenolpyruvate carboxylase deficiency; Phosphopyruvate carboxylase deficiency
Parent terms: is a carbohydrate metabolic disorder; is a liver disease
Child terms with annotated genes: Phosphoenolpyruvate Carboxykinase Deficiency, Mitochondrial (1); Phosphoenolpyruvate Carboxykinase Deficiency, Cytosolic (1)
